Organism: Homo sapiens
Source: Enrichr library Jensen COMPARTMENTS
Set type: proteins located in a subcellular compartment
Resource: http://compartments.jensenlab.org/

Genes (32):
- PLEK (pleckstrin)
- USH2A (usherin)
- CELA1 (chymotrypsin like elastase 1)
- GIN1 (gypsy retrotransposon integrase 1)
- WHRN (whirlin)
- TOX (thymocyte selection associated high mobility group box)
- PTPA (protein phosphatase 2 phosphatase activator)
- CDC14A (cell division cycle 14A)
- EIF4G2 (eukaryotic translation initiation factor 4 gamma 2)
- TBCA (tubulin folding cofactor A)
- NIM1K (NIM1 serine/threonine protein kinase)
- DLD (dihydrolipoamide dehydrogenase)
- PTCRA (pre T cell antigen receptor alpha)
- FOXG1 (forkhead box G1)
- PTS (6-pyruvoyltetrahydropterin synthase)
- SMARCB1 (SWI/SNF related BAF chromatin remodeling complex subunit B1)
- CDK1 (cyclin dependent kinase 1)
- CDC42 (cell division cycle 42)
- ITPR1 (inositol 1,4,5-trisphosphate receptor type 1)
- FMN1 (formin 1)
- GBA1 (glucosylceramidase beta 1)
- SUGCT (succinyl-CoA:glutarate-CoA transferase)
- SLC12A7 (solute carrier family 12 member 7)
- PIK3C3 (phosphatidylinositol 3-kinase catalytic subunit type 3)
- SUPV3L1 (Suv3 like RNA helicase)
- RBL2 (RB transcriptional corepressor like 2)
- CELA3B (chymotrypsin like elastase 3B)
- RGCC (regulator of cell cycle)
- SEPTIN7 (septin 7)
- PABPC1 (poly(A) binding protein cytoplasmic 1)
- CETN3 (centrin 3)
- NUP85 (nucleoporin 85)

Gene list: Cleavage apparatus septin structure
